ovarian follicle rupture
Mus musculus, Gene Ontology annotations

Disruption of theca cell layer releasing follicular fluid and/or the oocyte.

Identifier: GO:0001543
Parent terms: is a ovulation cycle process; part of ovulation from ovarian follicle
Aspect: biological process
Evidence codes: IMP mutant phenotype; ISO sequence orthology

Genes annotated directly (3):
- Agt (angiotensinogen): acts upstream of or within, IMP PMID:11384650
- Nrip1 (nuclear receptor interacting protein 1): involved in, IMP PMID:15919748
- Edn2 (endothelin 2): involved in, ISO
